mannose to fructose-6-phosphate catabolic process
Mus musculus, Gene Ontology annotations

The chemical reactions and pathways in which mannose, the aldohexose manno-hexose, is converted to fructose-6-phosphate.

Identifier: GO:0061611
Synonyms: mannose metabolism to fructose-6-phosphate
Parent terms: is a fructose 6-phosphate metabolic process; is a mannose catabolic process
Aspect: biological process
Evidence codes: IEA electronic annotation; IMP mutant phenotype; ISO sequence orthology; ISS sequence or structural similarity

Genes annotated directly (1):
- Mpi (mannose phosphate isomerase): acts upstream of or within, IMP PMID:16339137 | involved in, ISS; IEA; ISO
